Gene set: PMC7801680-41598 2020 79740 MOESM9 ESM.xlsx-BCL6 Target Genes In N1-PEF1 BCL6
Species: Homo sapiens
Database: Enrichr library Rummagene transcription factors
Study: PMC7801680
Set type: gene sets mined from supplementary tables of open-access papers
Resource: https://rummagene.com/

Genes (54):
AAMP, AP2S1, BAG4, CCNH, CCT7, CLASP2, CMAS, COPS3, COPS7A, COX7C, DMXL2, DYNC1I2, DYNLT3, FAM216A, GPI, GRSF1, GSK3B, IMMT, LETMD1, LMBRD2, LTN1, MAP2K1, MRPS18C, MTMR9, NCDN,
ORC4, PFKM, PJA2, PPIA, PPM1L, PPP2CA, PRDX2, PRMT5, PSMA5, PSMD14, PSMG1, RFX1, RNF41, SCAMP1, SLC25A32, SLC35A5, SRP54, SSBP1, STK32C, STYK1, SUCLA2, SYNJ1, TM9SF2, TMEM161B, TOMM22,
TSFM, TTC33, TUBA1B, UBR1
